# BENZOYL PEROXIDE

Organism: Homo sapiens
Source: Probes & Drugs

Targets (23):
- AZIN2 (antizyme inhibitor 2): activator
- CAT (catalase): inhibitor
- F2 (coagulation factor II, thrombin): biochemical pActivity 5.04
- GPX1 (glutathione peroxidase 1): inhibitor
- GPX2 (glutathione peroxidase 2): inhibitor
- GPX3 (glutathione peroxidase 3): inhibitor
- GPX4 (glutathione peroxidase 4): inhibitor
- GPX5 (glutathione peroxidase 5): inhibitor
- GPX6 (glutathione peroxidase 6): inhibitor
- GPX7 (glutathione peroxidase 7): inhibitor
- GPX8 (glutathione peroxidase 8 (putative)): inhibitor
- LMNA (lamin A/C): biochemical pActivity 8.2
- PRKCA (protein kinase C alpha): inhibitor
- PRKCB (protein kinase C beta): inhibitor
- PRKCD (protein kinase C delta): inhibitor
- PRKCE (protein kinase C epsilon): inhibitor
- PRKCG (protein kinase C gamma): inhibitor
- PRKCI (protein kinase C iota): inhibitor
- PRKCQ (protein kinase C theta): inhibitor
- PRKCZ (protein kinase C zeta): inhibitor
- SOD1 (superoxide dismutase 1): inhibitor
- SOD2 (superoxide dismutase 2): inhibitor
- SOD3 (superoxide dismutase 3): inhibitor
